Organism: Bacillus subtilis 168
Source: iModulonDB, dataset modulome
Method: independent component analysis of an RNA expression compendium
Expression variance explained: 0.84%

Member genes:
- ybfE (BSU_02180): unknown
- ybfEn (BSU_02181): conserved protein of unknown function YbfE (N-terminal fragment)
- ybfF (BSU_02190): unknown
- int (BSU_04800): integrase [Replication, recombination and repair]
- immA (BSU_04810): site-specific protease [Amino acid transport and metabolism]
- immR (BSU_04820): transcriptional repressor ([SW|Xre family])
- yddK (BSU_05000): unknown [Function unknown]
- rapI (BSU_05010): response regulator aspartate phosphatase
- phrI (BSU_05020): phosphatase (RapI) regulator
- yddM (BSU_05030): unknown
- lrpA (BSU_05050): transcription regulator (Lrp family) [Transcription]
- ydzN (BSU_05109): unknown
- ydeB (BSU_05130): unknown [Transcription]
- ydiN (BSU_06050): putative N-terminus of restriction enzyme; defective prophage 3
- ydiS (BSU_06100): unknown
- ydjA (BSU_06110): unknown [Translation, ribosomal structure and biogenesis]
- ydzJ (BSU_06269): unknown
- yezG (BSU_06811): antitoxin [Function unknown]
- yfmI (BSU_07460): unknown [Carbohydrate transport and metabolism]
- yfzA (BSU_08029): unknown
- yhzG (BSU_09259): unknown
- bmrB (BSU_09700): leader peptide
- sscA (BSU_09958): small spore protein
- yjcM (BSU_11910): unknown
- yjcP (BSU_11940): unknown [Function unknown]
- fliJ (BSU_16250): flagellar protein required for formation of basal body [Cell motility]
- ynaB (BSU_17500): unknown
- ynaC (BSU_17510): unknown
- ynaE (BSU_17530): unknown [Function unknown]
- ynaF (BSU_17540): unknown [Function unknown]
- ynaG (BSU_17550): unknown
- ynzI (BSU_17559): unknown
- ynaI (BSU_17560): unknown [Amino acid transport and metabolism]
- cotU (BSU_17670): outer spore coat protein
- ynzJ (BSU_17678): unknown
- BSU_17679: conserved hypothetical protein from phage origin
- cotC (BSU_17700): spore coat protein (outer)
- BSU_18689: hypothetical protein
- yozI (BSU_18870): unknown
- rapK (BSU_18910): response regulator aspartate phosphatase [Function unknown]
- yobI (BSU_18970): unknown [Transcription]
- yobJ (BSU_18980): unknown
- yozC (BSU_19300): unknown [Function unknown]
- yosU (BSU_20000): unknown
- yopU (BSU_20760): unknown
- yopT (BSU_20770): unknown
- yopR (BSU_20790): unknown [Function unknown]
- yopN (BSU_20830): unknown
- yopM (BSU_20840): unknown
- aimR (BSU_20860): SPbeta arbitrium transcription factor
- yopI (BSU_20880): unknown
- yopE (BSU_20920): unknown
- yopC (BSU_20940): unknown
- yonN (BSU_21050): DNA-binding protein HU 2 [Replication, recombination and repair]
- yonI (BSU_21080): unknown
- youB (BSU_21329): conserved phage protein of unknown function; phage SPbeta
- bdbB (BSU_21440): thiol-disulfide oxidoreductase
- yolJ (BSU_21450): sublancin S-glycosyltransferase [Cell wall/membrane/envelope biogenesis]
- bdbA (BSU_21460): thiol-disulfide oxidoreductase
- sunT (BSU_21470): [[protein|1A6D90298D039FFFD977B2534952BA5E32B3530F|sublancin]] 168 lantibiotic [SW|ABC transporter] [Defense mechanisms]
- sunI (BSU_21490): bacteriocin producer immunity protein
- yqgY (BSU_24780): unknown [Function unknown]
- yqzM (BSU_25569): unknown [Function unknown]
- sda (BSU_25690): developmental checkpoint protein [Function unknown]
- yqbC (BSU_26160): unknown [Function unknown]
- yqaR (BSU_26210): unknown
- yrkK (BSU_26480): unknown [Function unknown]
- yrzM (BSU_26558): unknown
- BSU_26569: hypothetical protein
- comX (BSU_31700): competence pheromone precursor
- comQ (BSU_31710): prenyltransferase [Coenzyme transport and metabolism]
- sdpA (BSU_33750): unknown
- sdpB (BSU_33760): unknown
- sdpI (BSU_33780): immunity protein [Function unknown]
- ggaB (BSU_35680): unknown [Cell wall/membrane/envelope biogenesis]
- ggaA (BSU_35690): unknown [Cell wall/membrane/envelope biogenesis]
- yvzI (BSU_35698): putative CDP-glycerol:poly(glycerophosphate) glycerophosphotransferase
- tagE (BSU_35730): UDP-glucose:polyglycerol phosphate glucosyltransferase [Cell wall/membrane/envelope biogenesis]
- tagB (BSU_35760): putative CDP-glycerol:glycerol phosphate glycerophosphotransferase [Cell wall/membrane/envelope biogenesis]
- ywrE (BSU_36090): unknown [Function unknown]
- wapI (BSU_39220): immunity protein [Function unknown]
- yxxE (BSU_39280): unknown [Function unknown]
- yxxD (BSU_39290): antitoxin [Function unknown]
- yydJ (BSU_40140): [SW|ABC transporter], permease [Function unknown]
- yydI (BSU_40150): [SW|ABC transporter], ATP-binding protein [Inorganic ion transport and metabolism]
- yydG (BSU_40170): radical SAM epimerase
- yydH (BSU_40160): membrane protease [Post-translational modification, protein turnover, and chaperones]
- yydD (BSU_40200): unknown [Function unknown]
- yydC (BSU_40210): unknown [Function unknown]
- yydB (BSU_40220): unknown [Function unknown]
- yybN (BSU_40580): unknown
- yybM (BSU_40590): unknown [Function unknown]
- yybL (BSU_40600): [SW|ABC transporter ](permease)
- yybK (BSU_40610): [SW|ABC transporter ](membrane protein)
- yybJ (BSU_40620): [SW|ABC transporter ](ATP-binding protein) [Defense mechanisms]
- yyaP (BSU_40760): unknown [Coenzyme transport and metabolism]

iModulon: Rok iModulon
Regulator: Rok
Category: Cellular Processes
Overlap with the known regulon: precision 16%, recall 44%
